serine transport (GO:0032329)
Homo sapiens, miEAA, GO Annotations indirect mature

microRNAs (31):
hsa-miR-6875-3p hsa-miR-3922-3p hsa-miR-3176 hsa-miR-6890-5p hsa-miR-30a-5p hsa-miR-877-3p hsa-miR-6829-3p hsa-miR-3170 hsa-miR-660-3p hsa-miR-124-3p hsa-miR-6791-3p hsa-miR-4757-5p hsa-miR-2116-3p hsa-miR-6855-5p hsa-miR-3661 hsa-miR-155-5p hsa-miR-631 hsa-miR-5193 hsa-miR-6749-3p hsa-miR-492 hsa-miR-4733-3p hsa-miR-6878-3p hsa-let-7b-5p hsa-miR-6744-3p hsa-miR-1281
hsa-miR-6881-3p hsa-miR-4778-3p hsa-miR-4691-5p hsa-miR-6792-3p hsa-miR-16-5p hsa-miR-193b-5p
